# Abnormal speech pattern

Organism: Homo sapiens
Source: Human Phenotype Ontology gene annotations
Further genes annotated only to more specific terms: 1592

An abnormality in the sound (volume) or cadence (rate) of speech.

Genes with this phenotype in their diseases (251):
- ABCB7: X-linked sideroblastic anemia and spinocerebellar ataxia (ORPHA:2802, very frequent)
- ABCD1: X-linked cerebral adrenoleukodystrophy (ORPHA:139396, occasional)
- ACOX1: Peroxisomal acyl-CoA oxidase deficiency (ORPHA:2971, very frequent)
- ADAR: Familial infantile bilateral striatal necrosis (ORPHA:225154, frequent)
- ADNP: Helsmoortel-Van der Aa syndrome (ORPHA:404448, very frequent)
- AGA: Aspartylglucosaminuria (ORPHA:93, very frequent)
- AKT1: Meningioma (ORPHA:2495, very rare)
- ALS2 (alsin Rho guanine nucleotide exchange factor ALS2): Juvenile amyotrophic lateral sclerosis (ORPHA:300605, frequent); amyotrophic lateral sclerosis type 2, juvenile (OMIM:205100, 1/3)
- ARG1: Argininemia (ORPHA:90, very frequent)
- ARL6: Bardet-Biedl syndrome 1 (OMIM:209900); Bardet-Biedl syndrome (ORPHA:110, occasional)
- ASXL3: Bainbridge-Ropers syndrome (ORPHA:352577, very frequent)
- ATM: Familial colorectal cancer Type X (ORPHA:440437, occasional); Ataxia-telangiectasia (ORPHA:100, very frequent)
- ATP13A2: Juvenile amyotrophic lateral sclerosis (ORPHA:300605, frequent)
- ATP1A2: Familial or sporadic hemiplegic migraine (ORPHA:569, very frequent)
- B3GALNT2: Muscle-eye-brain disease (ORPHA:588, very frequent)
- BAP1: Meningioma (ORPHA:2495, very rare)
- BAZ1B: Williams syndrome (ORPHA:904, very frequent)
- BBIP1: Bardet-Biedl syndrome (ORPHA:110, occasional)
- BBS1: Bardet-Biedl syndrome 1 (OMIM:209900); Bardet-Biedl syndrome (ORPHA:110, occasional)
- BBS10: Bardet-Biedl syndrome (ORPHA:110, occasional)
- BBS12: Bardet-Biedl syndrome (ORPHA:110, occasional)
- BBS2: Bardet-Biedl syndrome (ORPHA:110, occasional)
- BBS4: Bardet-Biedl syndrome (ORPHA:110, occasional)
- BBS5: Bardet-Biedl syndrome (ORPHA:110, occasional)
- BBS7: Bardet-Biedl syndrome (ORPHA:110, occasional)
- BBS9: Bardet-Biedl syndrome (ORPHA:110, occasional)
- BCOR: Microphthalmia, Lenz type (ORPHA:568, occasional)
- BMPR1A: Familial colorectal cancer Type X (ORPHA:440437, occasional)
- BRAF: Cardiofaciocutaneous syndrome (ORPHA:1340, very frequent); Noonan syndrome (ORPHA:648, very frequent)
- BRCA2: Familial colorectal cancer Type X (ORPHA:440437, occasional)
- BRD4 (bromodomain containing 4): Cornelia de Lange syndrome (ORPHA:199, frequent)
- BUD23: Williams syndrome (ORPHA:904, very frequent)
- CACNA1A: Familial or sporadic hemiplegic migraine (ORPHA:569, very frequent)
- CASZ1 (castor zinc finger 1): 1p36 deletion syndrome (ORPHA:1606, very frequent)
- CBL: Noonan syndrome (ORPHA:648, very frequent)
- CCDC22 (CCC complex scaffolding subunit CCDC22): 3C syndrome (ORPHA:7, very frequent)
- CCDC28B: Bardet-Biedl syndrome 1 (OMIM:209900)
- CCDC88C: Spinocerebellar ataxia type 40 (ORPHA:423275, frequent)
- CEP19: Bardet-Biedl syndrome (ORPHA:110, occasional)
- CEP290 (centrosomal protein 290): Bardet-Biedl syndrome (ORPHA:110, occasional)
- CFAP418: Bardet-Biedl syndrome (ORPHA:110, occasional)
- CHEK2: Familial colorectal cancer Type X (ORPHA:440437, occasional)
- CHMP2B: Semantic dementia (ORPHA:100069, frequent)
- CLIP2: Williams syndrome (ORPHA:904, very frequent)
- CLN8: Northern epilepsy (ORPHA:1947, frequent)
- CPT1A: Carnitine palmitoyl transferase 1A deficiency (ORPHA:156, very frequent)
- CRPPA: Muscle-eye-brain disease (ORPHA:588, very frequent)
- CUL4B (cullin 4B): X-linked intellectual disability, Cabezas type (ORPHA:85293, very frequent)
- CXCR4: WHIM syndrome (ORPHA:51636, occasional)
- DAB1: Spinocerebellar ataxia type 37 (ORPHA:363710, frequent)
- DARS2: Leukoencephalopathy with brain stem and spinal cord involvement-high lactate syndrome (ORPHA:137898, frequent)
- DDOST: DDOST-CDG (ORPHA:300536, very frequent)
- DNAAF4: dyslexia (OMIM:127700)
- DNAJC30: Williams syndrome (ORPHA:904, very frequent)
- DPYSL5: 3C syndrome (ORPHA:7, very frequent)
- EIF4H: Williams syndrome (ORPHA:904, very frequent)
- ELN: Williams syndrome (ORPHA:904, very frequent)
- ELOVL4: Spinocerebellar ataxia type 34 (ORPHA:1955, very frequent)
- EPCAM: Lynch syndrome (ORPHA:144, occasional)
- ERLIN1: Juvenile amyotrophic lateral sclerosis (ORPHA:300605, frequent)
- FGFR1: Encephalocraniocutaneous lipomatosis (ORPHA:2396, frequent)
- FH: fumaric aciduria (OMIM:606812)
- FKBP6: Williams syndrome (ORPHA:904, very frequent)
- FKRP: Muscle-eye-brain disease (ORPHA:588, very frequent)
- FKTN: Muscle-eye-brain disease (ORPHA:588, very frequent)
- FLG: Recessive X-linked ichthyosis (ORPHA:461, occasional)
- FMR1: Fragile X syndrome (ORPHA:908, very frequent)
- FOXI1: Pendred syndrome (ORPHA:705, occasional)
- FOXP2: Isolated childhood apraxia of speech (ORPHA:209908, very frequent); 7q31 microdeletion syndrome (ORPHA:251061, occasional)
- FUS: Juvenile amyotrophic lateral sclerosis (ORPHA:300605, frequent)
- GABRD: 1p36 deletion syndrome (ORPHA:1606, very frequent)
- GATA2: GATA2 deficiency spectrum (ORPHA:228423, very frequent)
- GBA1: Gaucher disease type III (OMIM:231000)
- GDF5: Acromesomelic dysplasia, Hunter-Thompson type (ORPHA:968, very frequent)
- GMPPB (GDP-mannose pyrophosphorylase B): Muscle-eye-brain disease (ORPHA:588, very frequent)
- GNE: Juvenile amyotrophic lateral sclerosis (ORPHA:300605, frequent)
- GPC3 (glypican 3): Simpson-Golabi-Behmel syndrome (ORPHA:373, frequent)
- GPC4: Simpson-Golabi-Behmel syndrome (ORPHA:373, frequent)
- GRID2: Autosomal recessive congenital cerebellar ataxia due to GRID2 deficiency (ORPHA:363432, frequent)
- GRM1: Autosomal recessive congenital cerebellar ataxia due to MGLUR1 deficiency (ORPHA:324262, frequent)
- GRN: Semantic dementia (ORPHA:100069, frequent)
- GTF2I: Williams syndrome (ORPHA:904, very frequent)
- GTF2IRD1: Williams syndrome (ORPHA:904, very frequent)
- GTF2IRD2: Williams syndrome (ORPHA:904, very frequent)
- HAL: Histidinemia (ORPHA:2157, very rare)
- HBA1: Alpha-thalassemia-intellectual disability syndrome linked to chromosome 16 (ORPHA:98791, very frequent)
- HBA2: Alpha-thalassemia-intellectual disability syndrome linked to chromosome 16 (ORPHA:98791, very frequent)
- HDAC8 (histone deacetylase 8): Cornelia de Lange syndrome (ORPHA:199, frequent)
- HLA-B: Takayasu arteritis (ORPHA:3287, occasional)
- HSPG2: 1p36 deletion syndrome (ORPHA:1606, very frequent); Schwartz-Jampel syndrome (ORPHA:800, occasional)
- IFT172: Bardet-Biedl syndrome (ORPHA:110, occasional)
- IFT27: Bardet-Biedl syndrome (ORPHA:110, occasional)
- IFT74: Bardet-Biedl syndrome (ORPHA:110, occasional)
- IL12B: Takayasu arteritis (ORPHA:3287, occasional)
- ITPR1: Aniridia-cerebellar ataxia-intellectual disability syndrome (ORPHA:1065, frequent)
- KCNAB2: 1p36 deletion syndrome (ORPHA:1606, very frequent)
- KCNJ10 (potassium inwardly rectifying channel subfamily J member 10): Pendred syndrome (ORPHA:705, occasional)
- KRAS: Lynch syndrome (ORPHA:144, occasional); Cardiofaciocutaneous syndrome (ORPHA:1340, very frequent); Encephalocraniocutaneous lipomatosis (ORPHA:2396, frequent); 1 more
- LARGE1: Muscle-eye-brain disease (ORPHA:588, very frequent)
- LIMK1: Williams syndrome (ORPHA:904, very frequent)
- LPIN1: Genetic recurrent myoglobinuria (ORPHA:99845, occasional)
- LUZP1: 1p36 deletion syndrome (ORPHA:1606, very frequent)
- LZTFL1: Bardet-Biedl syndrome (ORPHA:110, occasional)
- LZTR1: Noonan syndrome (ORPHA:648, very frequent)
- MANBA: beta-mannosidosis (OMIM:248510)
- MAP2K1: Cardiofaciocutaneous syndrome (ORPHA:1340, very frequent)
- MAP2K2: Cardiofaciocutaneous syndrome (ORPHA:1340, very frequent)
- MAPT: Semantic dementia (ORPHA:100069, frequent); Progressive supranuclear palsy-predominant parkinsonism syndrome (ORPHA:240085, frequent); Progressive supranuclear palsy-progressive non-fluent aphasia syndrome (ORPHA:240112, very frequent)
- MAU2: Cornelia de Lange syndrome (ORPHA:199, frequent)
- MECP2 (methyl-CpG binding protein 2): Proximal Xq28 duplication syndrome (ORPHA:1762, very frequent)
- MED12: Lujan-Fryns syndrome (ORPHA:776, very frequent)
- METTL27: Williams syndrome (ORPHA:904, very frequent)
- MKKS: Bardet-Biedl syndrome (ORPHA:110, occasional)
- MKS1: Bardet-Biedl syndrome (ORPHA:110, occasional)
- MLH1: Lynch syndrome (ORPHA:144, occasional)
- MLX: Takayasu arteritis (ORPHA:3287, occasional)
- MMACHC: Methylmalonic acidemia with homocystinuria, type cblC (ORPHA:79282, occasional)
- MMP23B: 1p36 deletion syndrome (ORPHA:1606, very frequent)
- MN1: CEBALID syndrome (OMIM:618774, 3/3)
- MORC2: Autosomal dominant Charcot-Marie-Tooth disease type 2Z (ORPHA:466768, occasional)
- MRAS: Noonan syndrome (ORPHA:648, very frequent)
- MSH2 (mutS homolog 2): Lynch syndrome (ORPHA:144, occasional)
- MSH6: Lynch syndrome (ORPHA:144, occasional)
- MT-ATP6: Familial infantile bilateral striatal necrosis (ORPHA:225154, frequent)
- MT-CO1: Genetic recurrent myoglobinuria (ORPHA:99845, occasional)
- MT-CO3: Genetic recurrent myoglobinuria (ORPHA:99845, occasional)
- MTOR: Macrocephaly-intellectual disability-neurodevelopmental disorder-small thorax syndrome (ORPHA:457485, frequent)
- MTRR: Methylcobalamin deficiency type cblE (ORPHA:2169, frequent)
- MUTYH (mutY DNA glycosylase): Familial colorectal cancer Type X (ORPHA:440437, occasional)
- MYH3: Freeman-Sheldon syndrome (ORPHA:2053, frequent)
- NAA10: Microphthalmia, Lenz type (ORPHA:568, occasional)
- NALCN: Freeman-Sheldon syndrome (ORPHA:2053, frequent)
- NCF1: Williams syndrome (ORPHA:904, very frequent)
- NECTIN1: Cleft lip/palate-ectodermal dysplasia syndrome (ORPHA:3253, frequent)
- NEU1: Sialidosis type 1 (ORPHA:812, very frequent)
- NF2: Meningioma (ORPHA:2495, very rare)
- NIPBL: Cornelia de Lange syndrome (ORPHA:199, frequent)
- NOTCH2NLC: Neuronal intranuclear inclusion disease (ORPHA:2289, very frequent)
- NPAT: Familial colorectal cancer Type X (ORPHA:440437, occasional)
- NPHP1: Bardet-Biedl syndrome (ORPHA:110, occasional)
- NRAS: Noonan syndrome (ORPHA:648, very frequent)
- NUP54: Familial infantile bilateral striatal necrosis (ORPHA:225154, frequent)
- NUP62: Familial infantile bilateral striatal necrosis (ORPHA:225154, frequent)
- OBSCN: Genetic recurrent myoglobinuria (ORPHA:99845, occasional)
- OCA2 (OCA2 melanosomal transmembrane protein): Angelman syndrome due to maternal 15q11q13 deletion (ORPHA:98794, frequent)
- OPHN1: X-linked intellectual disability-cerebellar hypoplasia syndrome (ORPHA:137831, frequent)
- ORAI1: Stormorken-Sjaastad-Langslet syndrome (ORPHA:3204, very frequent)
- PANK2: Atypical pantothenate kinase-associated neurodegeneration (ORPHA:216873, occasional)
- PAX6: Aniridia-cerebellar ataxia-intellectual disability syndrome (ORPHA:1065, frequent)
- PDGFB: Meningioma (ORPHA:2495, very rare)
- PDPN: 1p36 deletion syndrome (ORPHA:1606, very frequent)
- PIK3CA: Lynch syndrome (ORPHA:144, occasional); Meningioma (ORPHA:2495, very rare)
- PIK3R1: SHORT syndrome (ORPHA:3163, frequent)
- PLP1: Pelizaeus-Merzbacher disease, classic form (ORPHA:280219, frequent); Pelizaeus-Merzbacher disease in female carriers (ORPHA:280229, occasional)
- PMS1: Lynch syndrome (ORPHA:144, occasional)
- PMS2: Lynch syndrome (ORPHA:144, occasional)
- PNKD: Paroxysmal non-kinesigenic dyskinesia (ORPHA:98810, occasional)
- PNPLA6: Cerebellar ataxia-hypogonadism syndrome (ORPHA:1173, very frequent)
- POLD1: Familial colorectal cancer Type X (ORPHA:440437, occasional)
- POLE (DNA polymerase epsilon, catalytic subunit): Familial colorectal cancer Type X (ORPHA:440437, occasional)
- POMGNT1: Muscle-eye-brain disease (ORPHA:588, very frequent)
- POMT1: Muscle-eye-brain disease (ORPHA:588, very frequent)
- POMT2: Muscle-eye-brain disease (ORPHA:588, very frequent)
- PRDM16: 1p36 deletion syndrome (ORPHA:1606, very frequent)
- PRKCZ: 1p36 deletion syndrome (ORPHA:1606, very frequent)
- PRRT2: Familial or sporadic hemiplegic migraine (ORPHA:569, very frequent); Paroxysmal non-kinesigenic dyskinesia (ORPHA:98810, occasional)
- PSEN1: Semantic dementia (ORPHA:100069, frequent)
- PTEN: Bannayan-Riley-Ruvalcaba syndrome (ORPHA:109, occasional)
- PTPN11: Noonan syndrome (ORPHA:648, very frequent)
- RAB39B: Early-onset parkinsonism-intellectual disability syndrome (ORPHA:2379, very frequent)
- RAD21: Cornelia de Lange syndrome (ORPHA:199, frequent)
- RAF1 (Raf-1 proto-oncogene, serine/threonine kinase): Noonan syndrome (ORPHA:648, very frequent)
- RAI1: Smith-Magenis syndrome (ORPHA:819, very frequent)
- RASA2: Noonan syndrome (ORPHA:648, very frequent)
- RERE: 1p36 deletion syndrome (ORPHA:1606, very frequent)
- RFC2: Williams syndrome (ORPHA:904, very frequent)
- RIT1: Noonan syndrome (ORPHA:648, very frequent)
- RNF216: Cerebellar ataxia-hypogonadism syndrome (ORPHA:1173, very frequent)
- RPS20: Familial colorectal cancer Type X (ORPHA:440437, occasional)
- RPS6KA3: Coffin-Lowry syndrome (ORPHA:192, very frequent)
- RRAS: Noonan syndrome (ORPHA:648, very frequent)
- RRAS2: Noonan syndrome (ORPHA:648, very frequent)
- SAMD9L: Ataxia-pancytopenia syndrome (ORPHA:2585, frequent)
- SCAPER (S-phase cyclin A associated protein in the ER): Bardet-Biedl syndrome (ORPHA:110, occasional)
- SCLT1: Bardet-Biedl syndrome (ORPHA:110, occasional)
- SCN1A (sodium voltage-gated channel alpha subunit 1): Familial or sporadic hemiplegic migraine (ORPHA:569, very frequent)
- SDCCAG8 (SHH signaling and ciliogenesis regulator SDCCAG8): Bardet-Biedl syndrome (ORPHA:110, occasional)
- SEMA4A: Familial colorectal cancer Type X (ORPHA:440437, occasional)
- SEPTIN9: Neuralgic amyotrophy (ORPHA:2901, occasional)
- SIGMAR1: Juvenile amyotrophic lateral sclerosis (ORPHA:300605, frequent)
- SIL1: Marinesco-Sjögren syndrome (ORPHA:559, very frequent)
- SKI: 1p36 deletion syndrome (ORPHA:1606, very frequent)
- SLC26A4: Pendred syndrome (ORPHA:705, occasional)
- SMARCB1: Meningioma (ORPHA:2495, very rare)
- SMARCE1: Meningioma (ORPHA:2495, very rare)
- SMC1A: Cornelia de Lange syndrome (ORPHA:199, frequent)
- SMC3: Cornelia de Lange syndrome (ORPHA:199, frequent)
- SMO: Meningioma (ORPHA:2495, very rare)
- SORD: Juvenile amyotrophic lateral sclerosis (ORPHA:300605, frequent)
- SOS1: Noonan syndrome (ORPHA:648, very frequent)
- SOS2: Noonan syndrome (ORPHA:648, very frequent)
- SPEN: 1p36 deletion syndrome (ORPHA:1606, very frequent)
- SPG11 (SPG11 vesicle trafficking associated, spatacsin): Juvenile amyotrophic lateral sclerosis (ORPHA:300605, frequent)
- SPRED2 (sprouty related EVH1 domain containing 2): Noonan syndrome (ORPHA:648, very frequent)
- SPTBN1: developmental delay, impaired speech, and behavioral abnormalities (OMIM:619475, 1/29)
- SPTLC1 (serine palmitoyltransferase long chain base subunit 1): Juvenile amyotrophic lateral sclerosis (ORPHA:300605, frequent)
- SPTLC2: Juvenile amyotrophic lateral sclerosis (ORPHA:300605, frequent)
- STIM1: Stormorken-Sjaastad-Langslet syndrome (ORPHA:3204, very frequent)
- STS: Recessive X-linked ichthyosis (ORPHA:461, occasional)
- STUB1: Autosomal recessive cerebellar ataxia due to STUB1 deficiency (ORPHA:412057, occasional)
- STX1A (syntaxin 1A): Williams syndrome (ORPHA:904, very frequent)
- SUFU: Meningioma (ORPHA:2495, very rare)
- SYNE1: Juvenile amyotrophic lateral sclerosis (ORPHA:300605, frequent)
- TARDBP: Juvenile amyotrophic lateral sclerosis (ORPHA:300605, frequent)
- TAT: Tyrosinemia type 2 (ORPHA:28378, occasional)
- TBK1: Herpes simplex virus encephalitis (ORPHA:1930, frequent)
- TBL2: Williams syndrome (ORPHA:904, very frequent)
- TBX1: 22q11.2 duplication syndrome (ORPHA:1727, frequent)
- TBXAS1: Ghosal hematodiaphyseal dysplasia (ORPHA:1802, occasional)
- TERT: Meningioma (ORPHA:2495, very rare)
- TFAP2A: Branchio-oculo-facial syndrome (ORPHA:1297, frequent)
- TGFB1: Camurati-Engelmann disease (ORPHA:1328, occasional)
- TGFBR2: Lynch syndrome (ORPHA:144, occasional)
- TICAM1: Herpes simplex virus encephalitis (ORPHA:1930, frequent)
- TIMM50: 3-methylglutaconic aciduria type 9 (ORPHA:505216, very frequent)
- TLR3: Herpes simplex virus encephalitis (ORPHA:1930, frequent)
- TMEM106B: Semantic dementia (ORPHA:100069, frequent)
- TMEM270: Williams syndrome (ORPHA:904, very frequent)
- TRAF3: Herpes simplex virus encephalitis (ORPHA:1930, frequent)
- TRAF7: Meningioma (ORPHA:2495, very rare)
- TRANK1: Kleine-Levin syndrome (ORPHA:33543, frequent)
- TREM2 (triggering receptor expressed on myeloid cells 2): Semantic dementia (ORPHA:100069, frequent); Nasu-Hakola disease (ORPHA:2770, frequent); polycystic lipomembranous osteodysplasia with sclerosing leukoencephalopathy 1 (OMIM:221770)
- TRIM32: Bardet-Biedl syndrome (ORPHA:110, occasional)
- TRMT2B: Juvenile amyotrophic lateral sclerosis (ORPHA:300605, frequent)
- TTC8: Bardet-Biedl syndrome (ORPHA:110, occasional)
- TTPA: Ataxia with vitamin E deficiency (ORPHA:96, frequent)
- TYROBP: Nasu-Hakola disease (ORPHA:2770, frequent); polycystic lipomembranous osteodysplasia with sclerosing leukoencephalopathy 1 (OMIM:221770)
- UBE3A: Angelman syndrome due to maternal 15q11q13 deletion (ORPHA:98794, frequent); Angelman syndrome due to paternal uniparental disomy of chromosome 15 (ORPHA:98795, occasional); Angelman syndrome due to a point mutation (ORPHA:411511, occasional)
- UBE4B: 1p36 deletion syndrome (ORPHA:1606, very frequent)
- UBQLN2: Juvenile amyotrophic lateral sclerosis (ORPHA:300605, frequent)
- UNC93B1: Herpes simplex virus encephalitis (ORPHA:1930, frequent)
- UPB1: beta-ureidopropionase deficiency (OMIM:613161)
- UPF3B: Lujan-Fryns syndrome (ORPHA:776, very frequent)
- VPS13B: Cohen syndrome (ORPHA:193, very frequent)
- VPS35L: 3C syndrome (ORPHA:7, very frequent)
- VPS37D: Williams syndrome (ORPHA:904, very frequent)
- WARS2: neurodevelopmental disorder, mitochondrial, with abnormal movements and lactic acidosis, with or without seizures (OMIM:617710); WARS2-related combined oxidative phosphorylation defect (ORPHA:572798, frequent)
- WASHC5 (WASH complex subunit 5): 3C syndrome (ORPHA:7, very frequent)
- WDPCP: Bardet-Biedl syndrome (ORPHA:110, occasional)
- ZC4H2: Wieacker-Wolff syndrome (ORPHA:3454, very frequent)
- ZDHHC9: Lujan-Fryns syndrome (ORPHA:776, very frequent)

Identifier: HP:0002167
Synonyms: Abnormal speech; Abnormal vocalisation; Abnormal vocalization; Abnormality of speech or vocalization
Parent terms: is a Abnormal language feature
Child terms with annotated genes: Delayed speech and language development (1227); Dysarthria (639); Scanning speech (16); Mutism (53); Loss of speech (46); Aphasia (104); Anarthria (26); Poor speech (198); Incomprehensible speech (8); Alexia (7); Dysgraphia (54); Stuttering (25); Abnormal prosody (85); Abnormal speech rate (1)
